18160665-TableS5 (part 1 of 2)
Homo sapiens, Enrichr library GeneSigDB

Study: PMID:18160665
Set type: gene signatures transcribed from tables of published papers
Resource: https://pubmed.ncbi.nlm.nih.gov/22110038/

Genes (4107):
A2M, A4GALT, AARS1, ABAT, ABCA1, ABCA5, ABCA7, ABCB1, ABCB4, ABCB7, ABCB8, ABCC2, ABCG2, ABHD13, ABHD16A, ABHD17A, ABHD4, ABL1, ABR, ABT1, ABTB1, AC002126.5, AC004017.1, AC004410.1, AC009948.1,
AC010411.1, AC011479.3, AC012651.1, AC021593.2, AC023165.1, AC044797.3, AC046176.2, AC055839.2, AC073342.3, AC087623.1, AC092037.2, AC098935.2, AC105024.1, AC107016.1, ACAD8, ACAP1, ACAP2, ACKR1, ACKR2, ACKR3, ACO2, ACOT7, ACP1, ACP3, ACP5,
ACTB, ACTG1, ACTG2, ACTL6A, ACTN1, ACTR2, ACVR1, ACVRL1, ACY1, ADA, ADAM10, ADAM12, ADAM17, ADAM19, ADAM28, ADAMTSL4, ADARB1, ADAT2, ADCK5, ADCY7, ADD1, ADD2, ADD3, ADGRB1, ADGRE5,
ADGRG5, ADH5, ADH6, ADK, ADORA2A, ADPGK, ADRA2A, ADRB2, ADSL, ADSS2, AEN, AFF2, AFF3, AGER, AGO2, AGPAT5, AHCTF1, AHCYL2, AHDC1, AHI1, AHR, AHSA2P, AICDA, AIDA, AIF1,
AIFM1, AIM2, AIMP1, AK1, AK2, AK9, AKAP1, AKAP10, AKAP11, AKAP12, AKAP13, AKAP17A, AKAP8, AKIRIN2, AKR1A1, AKT1, AKT2, AKT3, AL035496.1, AL121852.1, AL137856.1, AL161445.1, AL161907.1, AL162727.1, AL353622.2,
AL589764.2, ALAS1, ALCAM, ALDH18A1, ALDH1A1, ALDH1A3, ALDH1B1, ALDH2, ALDH3A1, ALDH3A2, ALDH3B2, ALDH5A1, ALDOB, ALG12, ALG13, ALK, ALKBH1, ALOX12, ALOX5, ALPI, ALPL, ALYREF, AMACR, AMFR, AMPD3,
ANAPC2, ANAPC7, ANGPTL1, ANK1, ANK3, ANKHD1, ANKMY1, ANKMY2, ANKRD1, ANKRD10, ANKRD11, ANKRD12, ANKRD17, ANKRD28, ANKRD36B, ANKRD44, ANKRD49, ANKZF1, ANP32A, ANPEP, ANTXR1, ANTXR2, ANXA6, AOAH, AP000338.3,
AP001011.2, AP003355.2, AP1AR, AP1G1, AP1G2, AP1S2, AP1S3, AP2B1, APAF1, APBB1IP, APC, APEX1, APOBEC3F, APRT, APTX, ARAF, ARAP2, ARB2A, AREG, AREL1, ARF3, ARGLU1, ARHGAP1, ARHGAP11A, ARHGAP11B,
ARHGAP15, ARHGAP19, ARHGAP27, ARHGAP30, ARHGAP31, ARHGAP35, ARHGAP4, ARHGAP5, ARHGDIB, ARHGEF1, ARHGEF11, ARHGEF6, ARID1B, ARID3A, ARID4B, ARID5B, ARIH1, ARIH2, ARL17A, ARL2BP, ARL4C, ARL6, ARL6IP1, ARL6IP6, ARL8B,
ARMCX6, ARMH1, ARMH3, ARPC2, ARPC4, ARR3, ARRB2, ARSG, ART4, ASAH1, ASAP2, ASB13, ASF1A, ASH1L, ASH2L, ASNS, ASPM, ASPSCR1, ATAD1, ATAD2, ATE1, ATF1, ATF2, ATF3, ATF4,
ATF5, ATF6, ATF7IP, ATG12, ATG16L2, ATG5, ATIC, ATM, ATOSA, ATP11A, ATP11B, ATP11C, ATP1A1, ATP2A3, ATP2C1, ATP5F1B, ATP5F1D, ATP5MG, ATP5PF, ATP5PO, ATP6AP1L, ATP6V0B, ATP6V1C1, ATP8A1, ATP8A2,
ATR, ATRAID, ATRX, ATXN2, ATXN3, AUH, AUP1, AURKA, AURKB, AVL9, AXIN2, AXL, B2M, B3GAT3, B4GALT1, B4GALT2, BABAM2, BACH1, BACH2, BAD, BAG2, BAG3, BAG6, BAK1, BANK1,
BAP1, BARD1, BAX, BAZ1B, BAZ2A, BBS2, BBX, BCAR3, BCAS2, BCAS4, BCAT2, BCKDHA, BCL10, BCL11A, BCL2, BCL2A1, BCL2L1, BCL2L11, BCL3, BCL6, BCL7A, BCL9, BCLAF1, BCR, BDH1,
BDKRB2, BDNF, BDP1, BEND4, BET1L, BFAR, BHLHE40, BICD1, BICDL1, BICRA, BIK, BIN1, BIN2, BIRC2, BIRC3, BIRC5, BIRC6, BLK, BLM, BLNK, BLOC1S1, BLTP3A, BMAL1, BMF, BMI1,
BMP6, BMP7, BMPR1A, BMPR2, BMX, BNIP1, BNIP2, BNIP3, BNIP3L, BOK, BOLA2B, BPI, BPTF, BRAF, BRCA1, BRCA2, BRCC3, BRD10, BRD2, BRD4, BRI3, BRI3BP, BRWD1, BRWD3, BST1,
BST2, BTBD2, BTF3, BTG1, BTG2, BTG3, BTK, BTLA, BTN1A1, BTN2A2, BTN3A2, BTNL9, BUB1, BUB1B, BUB3, BUD31, BX072579.1, BZW1, BZW2, C12orf57, C15orf62, C18orf54, C19orf47, C1orf50, C1QBP,
C1QTNF3, C1S, C21orf58, C21orf91, C2CD5, C2orf69, C3AR1, C3orf52, C3orf62, C4orf46, C5, C5AR1, C5orf15, C5orf24, C5orf34, C7, CA2, CAB39, CAB39L, CABIN1, CACNA1A, CACNB2, CACUL1, CAD, CALCOCO2,
CALD1, CALM2, CALML4, CALR, CAMK1, CAMK2D, CAMK2G, CAMK4, CAMP, CAND1, CANX, CAPN10, CAPN12, CAPN7, CAPRIN1, CAPZB, CARD11, CARD8, CARMIL1, CARMIL2, CARNMT1, CASD1, CASP1, CASP10, CASP2,
CASP3, CASP4, CASP7, CASP8, CASP8AP2, CASP9, CASTOR3P, CAT, CBFA2T2, CBFB, CBL, CBLB, CBLL1, CBS, CBX3, CBX5, CC2D1B, CCDC110, CCDC125, CCDC126, CCDC14, CCDC146, CCDC18, CCDC186, CCDC191,
CCDC47, CCDC50, CCDC66, CCDC86, CCDC88A, CCDC91, CCDC93, CCL11, CCL13, CCL15, CCL16, CCL17, CCL18, CCL2, CCL20, CCL21, CCL23, CCL25, CCL3, CCL4, CCL5, CCL7, CCM2, CCN1, CCN2,
CCNA1, CCNA2, CCNB1, CCNB2, CCNC, CCND1, CCND2, CCND3, CCNDBP1, CCNE1, CCNE2, CCNF, CCNG1, CCNG2, CCNH, CCNI, CCNK, CCNL1, CCNO, CCNT2, CCPG1, CCR1, CCR2, CCR3, CCR4,
CCR5, CCR7, CCRL2, CCT3, CD14, CD164, CD180, CD19, CD1A, CD1B, CD1C, CD1D, CD2, CD200, CD22, CD226, CD247, CD24P4, CD27, CD28, CD2AP, CD302, CD33, CD34, CD36,
CD37, CD38, CD3D, CD3E, CD3G, CD4, CD40, CD40LG, CD44, CD47, CD48, CD5, CD52, CD53, CD55, CD58, CD59, CD6, CD63, CD68, CD69, CD72, CD74, CD79A, CD79B,
CD80, CD81, CD82, CD83, CD86, CD8A, CD8B, CD9, CD99, CDA, CDC123, CDC14B, CDC16, CDC20, CDC20B, CDC25A, CDC25B, CDC25C, CDC27, CDC37, CDC42, CDC42BPA, CDC42SE2, CDC7, CDCA2,
CDH1, CDH13, CDH2, CDH3, CDH5, CDK1, CDK10, CDK12, CDK13, CDK14, CDK17, CDK19, CDK2, CDK2AP1, CDK4, CDK6, CDK7, CDK8, CDK9, CDKAL1, CDKL1, CDKL5, CDKN1A, CDKN1B, CDKN2A,
CDKN2C, CDKN2D, CDKN3, CDR1, CDR2, CDT1, CEACAM1, CEACAM5, CEBPB, CEBPD, CEBPZ, CECR7, CELF1, CELF2, CELSR2, CENPA, CENPC, CENPE, CENPF, CENPH, CENPK, CENPL, CENPN, CENPW, CEP120,
CEP15, CEP152, CEP192, CEP250, CEP290, CEP350, CEP43, CEP55, CEP57, CEP57L1, CEP85L, CEPT1, CERT1, CETN3, CFAP20, CFLAR, CGGBP1, CHAF1A, CHD1, CHD1L, CHD2, CHD4, CHD7, CHD8, CHEK1,
CHERP, CHI3L2, CHIC2, CHID1, CHKA, CHL1, CHML, CHMP1A, CHPF2, CHRNA5, CHST11, CHUK, CIDEA, CIITA, CILK1, CIMAP1B, CIP2A, CIRBP-AS1, CISH, CKAP2L, CKB, CKLF, CKS1B, CKS2, CLASRP,
CLCF1, CLCN4, CLCN5, CLCN6, CLCN7, CLEC11A, CLEC1A, CLEC2B, CLEC2D, CLECL1, CLGN, CLINT1, CLIP1, CLK1, CLK2, CLK3, CLN8, CLNK, CLOCK, CLPP, CLTA, CLTB, CLTC, CLU, CLUH,
CMAHP, CMC1, CMKLR2, CMPK1, CMPK2, CMTM6, CMTR1, CNNM3, CNNM4, CNOT11, CNOT6L, CNOT7, CNOT9, CNR2, CNTRL, COA1, COASY, COG1, COG5, COL15A1, COL16A1, COL19A1, COL2A1, COL3A1, COL4A2,
COL4A4, COL4A5, COL6A1, COL6A2, COL7A1, COL9A2, COMMD4, COPE, COPS2, COPS3, COPS4, COPS5, COPS7B, COQ2, CORO1A, COTL1, COX14, COX15, COX17, COX20, COX7A2L, COX7C, COXFA4, CPA1, CPLANE1,
CPM, CPNE1, CPNE5, CPSF6, CR1, CR2, CRADD, CRAT, CRBN, CRCP, CREB3L1, CREBBP, CREBRF, CREG1, CRELD2, CREM, CRHBP, CRISP3, CRK, CRKL, CRLS1, CRMP1, CRTC2, CRYBG1, CRYZ,
CRYZL1, CS, CSAD, CSE1L, CSF1, CSF1R, CSF2, CSF2RA, CSF2RB, CSF3, CSF3R, CSH1, CSK, CSMD2, CSNK1A1, CSNK1D, CSNK1E, CSNK1G2, CSNK1G3, CSNK2A1, CSNK2A2, CSNK2B, CSRNP2, CST3, CST6,
CSTB, CSTF3, CSTPP1, CTBP1, CTC1, CTDSPL, CTH, CTLA4, CTNNA1, CTNNB1, CTNNBL1, CTNND2, CTPS1, CTR9, CTSA, CTSB, CTSF, CTSG, CTSK, CTSL, CTSS, CTSW, CUL2, CUL3, CUL4B,
CUL5, CUX1, CWC15, CX3CL1, CX3CR1, CXCL1, CXCL10, CXCL11, CXCL12, CXCL13, CXCL2, CXCL5, CXCL8, CXCL9, CXCR2, CXCR4, CXCR5, CXCR6, CYB561A3, CYB5A, CYB5B, CYBA, CYBB, CYCS, CYFIP2,
CYLD, CYP11B1, CYP19A1, CYP1A1, CYP1B1, CYP24A1, CYP27A1, CYP2A6, CYP2B6, CYP2C18, CYP2C8, CYP2C9, CYP2D6, CYP2E1, CYP2J2, CYP3A5, CYP3A7, CYP4A11, CYP4B1, CYP4F2, CYP51A1, CYREN, CYRIA, CYRIB, CYSLTR1,
CYTH1, CYTH4, CYTIP, DAAM1, DAB1, DAB2, DAD1, DAP, DAP3, DAPK1, DAPK2, DAPP1, DARS1, DARS2, DAXX, DAZAP1, DBF4, DBF4B, DBNDD2, DCAF1, DCAF16, DCAF6, DCAF7, DCAF8, DCC,
DCK, DCLRE1A, DCLRE1C, DCP1A, DCP2, DCT, DCTD, DCXR, DDB1, DDB2, DDHD1, DDIT3, DDOST, DDR1, DDR2, DDT, DDX1, DDX12P, DDX17, DDX18, DDX21, DDX31, DDX3Y, DDX5, DDX6,
DECR1, DECR2, DEDD, DEFA1B, DEGS2, DEK, DELE1, DENND1B, DENND2B, DENND2D, DENND3, DENND4A, DENND5B, DENND6A, DENR, DEPDC1, DERA, DESI2, DFFA, DGKA, DGKD, DGKE, DGKG, DGKZ, DGUOK,
DHDDS, DHFR, DHRS12, DHRS9, DHX15, DHX34, DHX36, DHX57, DHX8, DHX9, DICER1, DIDO1, DIPK2A, DKK1, DLC1, DLD, DLEU1, DLEU2, DLG1, DLG5, DLK1, DLL1, DMD, DMPK, DMTF1,
DMWD, DMXL1, DNA2, DNAAF10, DNAH1, DNAH11, DNAJA2, DNAJA3, DNAJA4, DNAJB9, DNAJC10, DNAJC12, DNAJC16, DNAJC17, DNAJC19, DNAJC2, DNAJC3, DNAJC4, DNAJC6, DNAJC7, DNAJC8, DNALI1, DNASE1L1, DNASE1L3, DNHD1,
DNMT1, DNPH1, DNTT, DNTTIP2, DOCK2, DOCK7, DOCK8, DOK1, DOK3, DOT1L, DPEP2, DPF2, DPH1, DPH2, DPM2, DPP4, DPYD, DPYSL3, DR1, DRAM2, DRAP1, DTL, DTX1, DTYMK, DUSP1,
DUSP12, DUSP2, DUSP3, DUSP5, DUSP6, DUSP7, DUSP8, DUT, DVL1, DVL2, DVL3, DYRK1A, DYRK2, DYRK3, DYRK4, E2F3, E2F4, E2F5, EAF2, EBF1, EBF3, EBI3, ECD, ECHDC1, EDC3,
EDEM1, EDEM3, EDN1, EEA1, EEF1A1, EEF1B2, EEF1D, EEF1E1, EEF2K, EEF2KMT, EEIG1, EEIG2, EFCAB11, EFCAB13, EFNA1, EFNA5, EFNB1, EFNB2, EGLN1, EGR1, EGR4, EHD1, EHMT1, EHMT2, EI24,
EIF1AX, EIF1AY, EIF2AK2, EIF2AK3, EIF2B1, EIF2B2, EIF2S1, EIF2S2, EIF3B, EIF3C, EIF3E, EIF3H, EIF3M, EIF4E, EIF4E2, EIF4EBP1, EIF4G1, EIF4G2, EIF4H, EIF5, EIF6, ELAC1, ELF1, ELF2, ELF4,
ELK1, ELK3, ELL2, ELMO1, ELN, ELOA, ELOB, ELOC, ELOVL2, ELOVL5, ELP1, ELP2, ELP4, EMB, EMC1, EMC2, EML1, EML4, EML6, EMSY, ENC1, ENDOU, ENG, ENO1, ENO2,
ENPP1, ENPP2, ENPP5, ENTPD1, EP300, EP400, EPB42, EPDR1, EPG5, EPHA1, EPHA5, EPHB1, EPHB2, EPHB3, EPHB4, EPHB6, EPHX2, EPN2, EPO, EPRS1, EPS15, EPS15L1, EPS8, ERAP1, ERBB2,
ERBB4, ERBIN, ERCC1, ERCC2, ERCC3, ERCC4, ERCC5, ERCC8, ERG, ERG28, ERGIC1, ERGIC3, ERI1, ERMN, ERP44, ESCO1, ESCO2, ESRRA, ESYT2, ETAA1, ETNK1, ETS1, ETS2, ETV3, ETV4,
ETV5, ETV6, EVI2A, EVI2B, EWSR1, EXO1, EXOC1, EXOC5, EXOC7, EXOSC5, EXT2, EZR, F13A1, F2, F2RL2, F3, F5, FAABTP, FAAP20, FABP3, FABP5, FADD, FADS1, FAF1, FAHD2A,
FAIM, FAM106B, FAM107B, FAM111A, FAM111B, FAM117B, FAM120A, FAM120B, FAM131B, FAM133B, FAM13B, FAM162A, FAM193B, FAM199X, FAM30A, FAM3C, FAM53B, FAM76B, FAM78A, FANCA, FANCB, FANCC, FANCG, FANCI, FANCL,
FANCM, FAP, FAR1, FARP2, FARS2, FAS, FASLG, FASTKD4, FAT1, FBL, FBP1, FBRSL1, FBXL5, FBXO10, FBXO11, FBXO25, FBXO31, FBXO38, FBXO41, FBXO42, FBXO43, FBXO45, FBXW11, FBXW2, FCER1G,
FCER2, FCF1, FCGR1A, FCGR2B, FCGRT, FCHSD1, FCHSD2, FCRL1, FCRL2, FCRL3, FCRL4, FCRL5, FCRLA, FDPS, FDXACB1, FEM1B, FEN1, FERMT2, FEZ1, FGD1, FGD2, FGD3, FGF1, FGF11, FGF12,
FGF5, FGF7, FGF9, FGFR1OP2, FGFR3, FGR, FH, FHIP2B, FHIT, FIG4, FKBP2, FKBP3, FKBP5, FLI1, FLNA, FLNB, FLT1, FLT3LG, FLT4, FMNL1, FMO1, FMR1, FN1, FNBP1, FNDC3A,
FNIP1, FOS, FOSB, FOSL2, FOXJ3, FOXM1, FOXO1, FOXP1, FOXP4, FPR1, FPR2, FPR3, FRMD6, FTH1, FTL, FTSJ1, FUBP1, FUBP3, FUS, FUT8, FXR1, FYB1, FYN, FYRD1, FYTTD1,
FZD1, FZD6, FZD7, FZD9, G2E3, G3BP2, G6PD, GAB3, GABARAPL2, GABBR1, GABPB1, GAD1, GADD45A, GADD45B, GALE, GAPDH, GARS1, GART, GAS1, GAS2L3, GATA1, GATA2, GATA3, GATA6, GATD1,
GBA3, GBE1, GBP1, GBP2, GCA, GCC2, GCLC, GCSAM, GDAP2, GDF15, GEM, GEN1, GET4, GFI1, GGA2, GGCT, GGNBP2, GGPS1, GHR, GHRL, GIPC1, GIT2, GLA, GLG1, GLIPR1,
GLIPR1L2, GLIPR2, GLMN, GLO1, GLRA3, GLRX, GLRX3, GLS, GLTP, GLUD1, GLUL, GM2A, GMIP, GMNN, GMPS, GNAI2, GNAI3, GNAO1, GNAQ, GNAS, GNAT2, GNAZ, GNB1, GNB1L, GNB2,
GNB3, GNB5, GNG10, GNG11, GNG2, GNG4, GNGT2, GNL3, GNLY, GNPNAT1, GNRHR, GOLGA2P5, GOLGA6A, GOLGA7, GOLGA8A, GOLM1, GOLPH3, GOLPH3L, GOT1, GOT2, GPALPP1, GPBP1, GPCPD1, GPER1, GPHRB,
GPI, GPR160, GPR17, GPR18, GPR183, GPR19, GPR3, GPR34, GPR39, GPR4, GPR65, GPRASP2, GPRIN3, GPS2, GPX1, GPX2, GPX3, GPX4, GPX7, GRAMD1A, GRAP, GRAP2, GRB2, GRK2, GRK3,
GRK4, GRK5, GRSF1, GSAP, GSK3A, GSK3B, GSN, GSPT1, GSS, GSTA2, GSTA3, GSTA4, GSTM2, GSTM3, GSTM4, GSTM5, GSTO1, GSTP1, GSTT1, GSTT2B, GSTZ1, GTF2A1, GTF2F1, GTF2F2, GTF2H1,
GTF3A, GTF3C2, GTF3C5, GTPBP1, GTPBP6, GTPBP8, GTSE1, GYG2, GYS1, GZMA, GZMB, GZMH, H1-10, H1-2, H1-3, H1-5, H2AB3, H2AC19, H2AC6, H2AX, H2AZ2, H3-3A, H4C15, H6PD, HACD2,
HADH, HADHB, HAPSTR1, HASPIN, HAUS2, HAUS4, HAUS6, HBA1, HBB, HBG1, HBS1L, HBZ, HCAR2, HCFC1, HCG18, HCK, HCLS1, HCST, HDAC1, HDAC10, HDAC2, HDAC3, HDAC7, HDAC9, HDDC2,
HDGF, HDHD3, HEATR1, HEATR6, HECTD3, HECW2, HELLS, HELQ, HELZ, HEMK1, HES1, HESX1, HEXA, HEXD, HGF, HGS, HHEX, HIBADH, HIF1A, HIF1AN, HIF3A, HINT1, HIP1, HIPK3, HIRA,
HIVEP1, HJURP, HK1, HLA-A, HLA-B, HLA-DMB, HLA-DOB, HLA-DPA1, HLA-DPB1, HLA-DQA1, HLA-DQB1, HLA-DRA, HLA-DRB1, HLA-E, HLA-G, HLF, HMBS, HMCES, HMGA1, HMGB1, HMGB2, HMGCR, HMGN1, HMGN2, HMMR,
HNRNPA1, HNRNPA1L2, HNRNPA2B1, HNRNPC, HNRNPH3, HNRNPK, HNRNPL, HNRNPLL, HNRNPU, HNRNPUL2, HOMER2, HOOK3, HOPX, HOXA1, HOXA11, HOXA2, HOXA5, HOXB13, HOXB7, HOXB8, HOXC4, HOXD9, HP, HP1BP3, HPRT1,
HPS4, HPS5, HPX, HRAS, HRK, HROB, HS2ST1, HS3ST1, HSBP1, HSD17B1, HSD17B12, HSD17B7P2, HSDL2, HSH2D, HSP90AA1, HSP90B1, HSPA1B, HSPA1L, HSPA2, HSPA5, HSPA9, HSPBAP1, HSPD1, HTATIP2, HTR3A,
HVCN1, HYCC1, HYLS1, IARS1, IARS2, IBA57, ICA1, ICA1L, ICAM1, ICAM2, ICAM3, ICAM5, ICOSLG, ID1, ID2, ID3, IDE, IDH3A, IDH3B, IDH3G, IDI1, IDUA, IER2, IER3, IER5,
IFI16, IFI30, IFI35, IFI44, IFI44L, IFI6, IFIT1, IFIT2, IFIT5, IFITM1, IFITM3, IFNAR1, IFNAR2, IFNB1, IFNG, IFNGR1, IFNGR2, IFNLR1, IFT20, IGBP1, IGF1, IGF2, IGF2BP3, IGF2R, IGFALS,
IGFBP1, IGFBP3, IGHG1, IGHM, IGIP, IGKC, IGLL1, IGSF21, IK, IKBKE, IKBKG, IKZF1, IKZF5, IL10, IL10RA, IL10RB, IL11, IL11RA, IL12A, IL12B, IL12RB1, IL13, IL13RA1, IL13RA2, IL15,
IL15RA, IL16, IL17RA, IL17RB, IL18R1, IL18RAP, IL1B, IL1R1, IL1R2, IL1RAP, IL1RN, IL2, IL21R, IL24, IL2RA, IL2RB, IL2RG, IL32, IL33R, IL3RA, IL4, IL4R, IL5RA, IL6, IL6R,
IL6ST, IL7, IL7R, IL9R, ILF2, ILF3, ILK, ILRUN, IMMP2L, IMPA1, IMPDH1, IMPDH2, INCENP, ING1, ING5, INO80, INPP4A, INPP5A, INPP5D, INPP5F, INPPL1, INSIG1, INSIG2, INSR, INTS2,
INTS3, INTS4, INTS7, INTS8, IP6K1, IQCB1, IQSEC1, IRAG2, IRAK1, IRAK4, IREB2, IRF1, IRF2, IRF3, IRF4, IRF6, IRF8, IRF9, IRS1, IRS2, ISCU, ISG15, ISG20, ITGA2, ITGA3,
ITGA4, ITGA5, ITGA6, ITGA8, ITGA9, ITGAE, ITGAL, ITGAM, ITGAX, ITGB1, ITGB2, ITGB3, ITGB4, ITGB5, ITGB6, ITGB7, ITGB8, ITIH4, ITK, ITM2B, ITPKB, ITPR2, ITPR3, ITSN1, ITSN2,
IVD, IWS1, JAG1, JAK1, JAK2, JAZF1, JCHAIN, JMJD1C, JMJD4, JMY, JPH3, JPT1, JUN, JUNB, JUP, KANSL1L, KAT2B, KAT6A, KATNA1, KATNAL1, KBTBD2, KBTBD8, KCNA3, KCNAB1, KCNH2,
KCNH8, KCNN3, KCNQ1, KCTD12, KDELR1, KDM1A, KDM2B, KDM3A, KDM4B, KDM4C, KDM6B, KDM7A, KDR, KDSR, KEAP1, KHDC4, KHSRP, KIAA0232, KIAA1143, KIF11, KIF14, KIF15, KIF20B, KIF21B, KIF23,
KIF2A, KIFC1, KIT, KITLG, KLF1, KLF10, KLF12, KLF13, KLF4, KLF6, KLF9, KLHL14, KLHL15, KLHL18, KLHL22, KLHL24, KLHL36, KLHL5, KLHL6, KLRC4, KLRD1, KLRG1, KMT2A, KMT2C, KNL1,
KPNA3, KPNA5, KPNB1, KRAS, KRCC1, KRIT1, KRR1, KRT17, KRT5, KRT8, KRTAP4-7, KRTAP9-4, KTN1, L3MBTL1, LACTB2, LAGE3, LAIR1, LAMA2, LAMB1, LAMP1, LAMTOR1, LAMTOR3, LAP3, LAPTM4A, LARGE2,
LARP1B, LARP4, LARS1, LAT, LBH, LBR, LCK, LCOR, LCP1, LCP2, LDHA, LDLRAD4, LECT2, LEF1, LEPROTL1, LFNG, LGALS1, LGMN, LGR5, LHFPL1, LHFPL2, LHFPL6, LIF, LIFR, LIG1,
LIG3, LIG4, LILRA4, LILRB1, LIMD2, LIMK1, LIMK2, LINC00852, LINC01547, LINC02210, LINS1, LIPA, LITAF, LIX1L, LMBRD1, LMBRD2, LMF1, LMF2, LMNB1, LMO2, LNPEP, LNPK, LPAR1, LPAR2, LPAR5,
LPAR6, LPIN1, LPL, LPP, LRCH1, LRCH3, LRCH4, LRFN3, LRP10, LRP4, LRPPRC, LRR1, LRRC37A, LRRC37A2, LRRC41, LRRC47, LRRC61, LRRC8B, LRRK1, LSM12, LSM14B, LSM2, LSM6, LSM8, LSP1,
LSS, LST1, LTA, LTA4H, LTAP1, LTB, LTBR, LTF, LTK, LTN1, LUC7L2, LUC7L3, LY6E, LY75, LY86, LY9, LY96, LYL1, LYPD5, LYPLAL1, LYSMD3, MACF1, MACROD1, MACROD2, MAD2L1,
MAD2L1BP, MADCAM1, MADD, MAF, MAFG, MAGOH, MAIP1, MAL, MALAT1, MALL, MALT1, MAML3, MAN1A2, MAN2A1, MAN2B1, MAN2C1, MANEA, MAOA, MAP1B, MAP2K1, MAP2K2, MAP2K3, MAP2K4, MAP2K5, MAP2K6,
MAP2K7, MAP3K1, MAP3K10, MAP3K11, MAP3K14, MAP3K4, MAP3K5, MAP3K7, MAP3K8, MAP4K1, MAP4K2, MAPK1, MAPK10, MAPK11, MAPK12, MAPK13, MAPK14, MAPK1IP1L, MAPK3, MAPK4, MAPK6, MAPK7, MAPK8, MAPK8IP3, MAPK9
